GLTP
Homo sapiens, miEAA, NPInter mature

microRNAs (24):
hsa-miR-27a-3p, hsa-miR-1276, hsa-miR-512-3p, hsa-miR-1253, hsa-miR-3681-3p, hsa-miR-26a-2-3p, hsa-miR-495-3p, hsa-miR-570-3p, hsa-miR-128-3p, hsa-miR-216a-3p, hsa-miR-3065-3p, hsa-miR-1976, hsa-miR-4265, hsa-miR-640, hsa-miR-26b-3p, hsa-miR-1297, hsa-miR-1224-3p, hsa-miR-548c-3p, hsa-miR-371a-3p, hsa-miR-299-3p, hsa-miR-2278, hsa-miR-629-3p, hsa-miR-27b-3p, hsa-miR-29b-1-5p
